Organism: Homo sapiens
Source: Gene Ontology annotations
Aspect: biological process
Evidence codes: IDA direct assay; IEA electronic annotation

Genes annotated directly (8):
- CD160 (CD160 molecule): involved in, IDA PMID:17307798
- CD226 (CD226 molecule): involved in, IEA
- CLNK (cytokine dependent hematopoietic cell linker): involved in, IEA
- HLA-E (major histocompatibility complex, class I, E): involved in, IDA PMID:30134159
- HLA-F (major histocompatibility complex, class I, F): involved in, IDA PMID:27455421
- HLA-G (major histocompatibility complex, class I, G): involved in, IDA PMID:16366734; IDA PMID:19304799; IDA PMID:23184984
- KIR2DL4 (killer cell immunoglobulin like receptor, two Ig domains and long cytoplasmic tail 4): involved in, IDA PMID:16366734; IDA PMID:19304799; IDA PMID:23184984
- RAET1G (retinoic acid early transcript 1G): involved in, IDA PMID:18544572

GO term: positive regulation of natural killer cell cytokine production
Any process that activates or increases the frequency, rate, or extent of natural killer cell cytokine production.
Identifier: GO:0002729
Synonyms: positive regulation of NK cell cytokine production; up regulation of natural killer cell cytokine production; up-regulation of natural killer cell cytokine production; upregulation of natural killer cell cytokine production
Parent terms: is a positive regulation of natural killer cell mediated immunity; is a positive regulation of cytokine production involved in immune response; is a regulation of natural killer cell cytokine production
Regulates: positively regulates natural killer cell cytokine production
